# non-motile cilium

Organism: Macaca mulatta
Source: Gene Ontology annotations
Aspect: cellular component
Evidence codes: IBA biological aspect of ancestor; IEA electronic annotation; ISS sequence or structural similarity

A cilium which may have a variable array of axonemal microtubules but does not contain molecular motors.

Genes annotated directly (3):
- AHI1 (Abelson helper integration site 1): located in, ISS
- CFAP69 (cilia and flagella associated protein 69): is active in, IBA | located in, IEA
- NPHP4 (nephrocystin 4): located in, IEA | is active in, IBA

Genes annotated directly: located in, IEA (25):
BBS4 CEP89 CRYZ DRD1 DRD2 DRD5 GALR3 GLI1 GLI2 GLI3 GLIS2 HUS1 IFT140 MCHR1 MLF1 NPY2R PKD2L1 RAB8A RPGRIP1 SEPTIN2 SEPTIN7 SEPTIN9 SSTR3 SUFU WDR19

Genes annotated directly: is active in, IBA (7):
- IFT88 (intraflagellar transport 88)
- IFT20 (intraflagellar transport 20)
- ARL13A (ADP ribosylation factor like GTPase 13A)
- TTC8 (tetratricopeptide repeat domain 8)
- IFT122 (intraflagellar transport 122)
- HYLS1 (HYLS1 centriolar and ciliogenesis associated)
- ARL13B (ADP ribosylation factor like GTPase 13B)

Further genes annotated to more specific terms (124):
A0A1D5QA68, A0A1D5QH92, A0A5F8AJB8, ABCA4, ADCY3, ANK3, ARR3, ARRB1, ARRB2, ATP1A4, BSG, C1H1orf115, CDC14A, CDHR1, CERKL, CETN3, CFAP410, CFAP96, CIB2, CNGA2, CNGA4, CNGB3, CRB1, DCDC2, DYNLL2,
ENKD1, F7GAL1, FAM161A, GALR2, GNA11, GNAT1, GNAT2, GNAT3, GNB1, GNB5, GNGT1, GPR161, GRK1, GRK2, GRK7, GRXCR1, GUCA1A, GUCA1B, GUCA1C, GUCY2D, GUCY2F, HNF1A, IFT52, IFT57, IFT80,
IFTAP, IMPG1, IQCB1, KIFAP3, KNCN, LCA5, LOC114669927, LOC696443, LOC701476, LYAR, MAGI2, MAK, MAP1A, MAP1B, MC4R, MKKS, MYO3B, MYO7A, MYRIP, NPY5R, OCRL, OPN1LW, OPN1MW, OPN1SW, OPN3,
OPN5, PCARE, PCDH15, PCDHB13, PDC, PDE6A, PDE6B, PDE6C, PDE6D, PDE6G, PDE6H, PEX6, PHYH, PKHD1, PRCD, PROM1, PRPH2, PTCH1, PTGS1, RAC1, RD3, RGS9, RGS9BP, RHO, ROM1,
RP1, RPGR, RPGRIP1L, RSPH9, SAG, SDCCAG8, SLC24A1, SLC24A4, SMO, SNAP25, SPATA7, SPTBN5, STRC, STX3, TBCC, TOPORS, TSGA10IP, TTLL4, TTLL6, USH1G, USH2A, VCAN, WHRN, ZNF319

Identifier: GO:0097730
Synonyms: immotile cilium; nonmotile cilium
Parent terms: is a cilium
Child terms with annotated genes: 9+0 non-motile cilium (124); 9+2 non-motile cilium (9); non-motile cilium membrane (9)
